Organism: Homo sapiens
Source: DisGeNET, all sources
Class: Disease or Syndrome

Score below 0.1, mostly text-mined (43):
MT-CO1, IL4, IL10, TLR2, TLR4, EPC1, HLA-DRB1, IL17A, CD1A, MS4A1, CD28, CD68, DHFR, F12, FLNB, GZMB, HLA-G, IFNA1, IFNA13, IFNG, IL9, SMAD4, SMAD9, MPO, PAEP,
PRTN3, TAP1, TAP2, TSPAN6, TXN, USO1, PRDX6, TSPAN1, NXF1, KLRK1, SEC14L2, SYF2, IL23A, KRT20, WDR11, SLCO6A1, GSTK1, KLRC4-KLRK1

Disease: Cystic echinococcosis
UMLS: C4303092
